Organism: Caenorhabditis elegans
Source: WormEnrichr library GO Biological Process AutoRIF Predicted zscore
Set type: genes predicted for the term from their co-expression with genes already linked to it

Genes (200):
K11H3.4, rad-50, pid-5, ani-1, ints-7, snpc-1.2, lex-1, gsox-1, fcd-2, sumv-1, ect-2, cep-1, hsr-9, wrn-1, ztf-8, Y57A10A.1, lin-54, zyg-9, scc-3, eri-1, glp-1, memi-1, K12D12.5, set-24, nmy-2,
rad-54.L, C30G12.6, pole-1, bath-2, sin-3, bmk-1, mbtr-1, duo-1, athp-2, ulp-2, F26G1.1, T07C4.3, dna-2, pig-1, K09D9.12, hrde-1, drp-1, pold-1, gld-3, dom-3, msh-2, clk-2, snpc-4, smc-5, wago-1,
btf-1, F55A11.4, him-17, klp-19, glh-3, msh-6, bath-34, top-2, ntl-2.2, T26A5.2, isw-1, let-99, Y53C10A.1, hcp-2, dsb-2, mel-28, zim-3, rtel-1, F52C6.3, aap-1, bltp-2, C17G10.1, nefr-1, npp-14, him-6,
rsa-2, nos-1, ints-2, citk-2, aspm-1, him-1, R07B7.2, F54E12.2, rcor-1, heri-1, C27F2.7, hcp-1, hat-1, met-2, lotr-1, Y119C1A.1, cyk-4, polq-1, icp-1, F46B6.5, W09D6.1, orc-1, xpf-1, smc-4, gla-3,
ima-1, orc-4, mut-7, ythc-2, mip-2, K05C4.4, rpap-2, M116.5, rmh-1, C49F5.6, hpo-40, H04D03.2, npp-15, usp-48, dog-1, memi-2, mcm-10, W06B4.1, smc-6, nop-1, dnsn-1, plk-1, drsh-1, R119.1, tbcd-1,
npp-6, npp-3, tim-1, brf-1, smgl-2, hira-1, cpb-3, deps-1, R06C7.2, mes-4, htp-3, npp-10, mre-11, F57C9.4, T24D1.2, mip-1, cye-1, zwl-1, syp-5, duo-3, msh-5, npp-8, puf-8, npp-21, dscc-1,
ctf-4, gly-14, F56D2.2, herd-1, rrf-3, rga-3, rnp-8, ztf-1, ztf-20, nasp-2, C08F8.3, Y37H2A.18, C50B6.3, wee-1.3, scc-1, cdt-2, C50F2.2, R11D1.1, trcs-2, spd-5, nemp-1, set-5, tbc-2, rod-1, apc-17,
mcm-2, apc-1, hcp-4, hrpk-2, D1044.6, spd-2, C28A5.1, H05L14.2, pqn-59, pid-4, wdr-5.3, Y53F4B.9, ego-1, zen-4, K11H3.8, Y43E12A.3, athp-1, cku-70, gon-4, ubr-5, sep-1, C16C8.12, cdc-5L, sun-1, xnd-1

Gene set: meiotic sister chromatid cohesion (GO:0051177)
